Compound: calyculin A
Species: Homo sapiens
Database: DSigDB
Evidence: ChEMBL activity

Targets (1):
- HTT (huntingtin): Potency 1122.0 nM
